T-helper cell differentiation (GO:0042093)
Mus musculus, miEAA, GO Annotations indirect mature

microRNAs (9):
- mmu-miR-124-3p
- mmu-miR-15a-5p
- mmu-miR-1b-5p
- mmu-miR-466b-3p
- mmu-miR-466c-3p
- mmu-miR-466f-3p
- mmu-miR-466m-3p
- mmu-miR-466o-3p
- mmu-miR-466p-3p
